Regulator: DDX20 (DEAD-box helicase 20)
Species: Homo sapiens
Database: RegNetwork

Targets (24):
AGO2, DHX9, ETV3, GEMIN2, GEMIN4, GEMIN5, HDAC2, HDAC5, NCOR1, NCOR2, NR0B2, PRRC2A, SIN3A, SMN1, SMN2, SNRPB, SNRPD1, SNRPD2, SNRPD3, SNRPE, SNRPF, SNRPG, STXBP2, STXBP3
